Organism: Homo sapiens
Source: miEAA, miRWalk GO mature

microRNAs (6):
- hsa-miR-124-3p
- hsa-miR-125b-5p
- hsa-miR-155-5p
- hsa-miR-17-5p
- hsa-miR-335-5p
- hsa-miR-34a-5p

microRNA set: GO0016595 glutamate binding
